Ras palmitoyltransferase activity
Canis lupus familiaris, Gene Ontology annotations

Catalysis of the reaction: palmitoyl-CoA + protein-cysteine = S-palmitoyl protein + CoA, specific for Ras proteins.

Identifier: GO:0043849
Synonyms: Ras protein acyltransferase activity
Parent terms: is a protein-cysteine S-palmitoyltransferase activity
Aspect: molecular function
Evidence codes: IEA electronic annotation

Genes annotated directly (1):
- ZDHHC9 (zinc finger DHHC-type palmitoyltransferase 9): enables, IEA
